# lipid depleted WBPhenotype:0000026

Organism: Caenorhabditis elegans
Source: WormEnrichr library RNAi Phenotypes WormBase 2018
Set type: genes associated with a phenotype

Genes (16):
fat-7 mac-1 lpd-3 lpd-6 cox-5B lpd-2 lpd-7 M04F3.2 lpd-5 lpd-9 pod-2 sbp-1 let-767 mask-1 lpd-8 fasn-1
